intracellularly phosphatidylinositol-3,5-bisphosphate-gated monatomic cation channel activity
Danio rerio, Gene Ontology annotations

Enables the transmembrane transfer of cations by a channel that opens when phosphatidylinositol-3,5-bisphosphate has been bound by the channel complex or one of its constituent parts.

Identifier: GO:0097682
Synonyms: intracellular phosphatidylinositol-3,5-bisphosphate-sensitive monatomic cation channel activity
Parent terms: is a intracellularly ligand-gated monoatomic ion channel activity; is a ligand-gated monoatomic cation channel activity
Aspect: molecular function
Evidence codes: IEA electronic annotation

Genes annotated directly (1):
- tpcn1 (two pore segment channel 1): enables, IEA
